# chaffeensis

Organism: Homo sapiens
Source: Harmonizome dataset GeneRIF Biological Term Annotations
Set type: biological term
Association: gene-biological term associations from literature-supported statements describing functions of genes
Measurement: association by literature curation

Genes (7):
SUMO3, SPI1, SUMO2, CD14, TLR4, TLR2, SOD2
